Organism: Homo sapiens
Source: Harmonizome
Phenotype-causing gene mutations of human phenotypes from disease knowledgebases

medially deviated second toe: BMP2, BMPR1B, GDF5
  Medial deviation of the second toe. (Human Phenotype Ontology, HP_0008096)
sleep-wake cycle disturbance: CDKL5, DHCR7, MECP2, PER2, PSEN2, UBE3A
acetabular dysplasia: AP3B1, EIF4A3, GUSB
  The presence of developmental dysplasia of the acetabular part of hip bone. (Human Phenotype Ontology, HP_0008807)
macular flecks: ELOVL4
  Pale often indistinct lesions of the macula. (Human Phenotype Ontology, HP_0011507)
esophageal carcinoma: ASCC1, CTHRC1, MSR1, RHBDF2
  Tumors or cancer of the ESOPHAGUS. (Experimental Factor Ontology, EFO_0002916)
fasting hyperinsulinemia: INSR
  An increased concentration of insulin in the blood in the fasting state, i.e., not as the response to food intake. (Human Phenotype Ontology, HP_0008283)
abnormality of the cell cycle: FANCA, FANCC, FANCD2, FANCE
  An abnormality of the cell cycle. (Human Phenotype Ontology, HP_0011018)
tongue thrusting: BRAF, FOXG1, SHANK3
madelung deformity: EXT1, EXT2, GDF5, GJA1, NIN, SHOX
  An anomaly related to partial closure, or failure of development of the ulnar side of the distal radial growth plate, which results in an arrest of epiphyseal growth of the medial and volar portions of the distal radius. This leads to shortening of the radius and relative overgrowth of the ulna. (Human Phenotype Ontology, HP_0003067)
hoarse cry: ASAH1, LAMA3, PAX8, TSHB
shortening of the talar neck: PHEX
bifid femur: CHD7, SEMA3E
  A bifid or bifurcated appearance of the femur as seen on x-rays, possible appearing as a more or less severe bowing of the upper leg. Might be associated with hip dysplasia on the affected side. (Human Phenotype Ontology, HP_0010443)
fibular overgrowth: CANT1, IHH
  Relatively increased growth of the fibula compared to that of the tibia. (Human Phenotype Ontology, HP_0003099)
tibial torsion: RBM8A
  Tibial torsion is inward twisting (medial rotation) (PATO:0002155) of the tibia. (Human Phenotype Ontology, HP_0100694)
reduced catalase activity: CAT
  An abnormally decreased amount of catalase activity. (Human Phenotype Ontology, HP_0012517)
narrow naris: ESCO2
  Slender, slit-like aperture of the nostril. (Human Phenotype Ontology, HP_0009933)
shoulder dislocation: B3GAT3, CHST3, DYM, FLNA
  A displacement or misalignment of the humerus with respect to the other bones of the should joint. Note that a subluxation is a partial dislocation. (Human Phenotype Ontology, HP_0003834)
hyperostosis frontalis interna: ALMS1
  Bony overgrowth of the internal (endosteal) surface of the frontal bone. (Human Phenotype Ontology, HP_0004438)
infantile spasms: CDKL5, TSC1, TSC2
  Infantile spasms represent a subset of epileptic spasms. Infantile Spasms are epileptic spasms starting in the first year of life (infancy). (Human Phenotype Ontology, HP_0012469)
muscle hyperirritability: CAV3
block vertebrae: DLL3, FLNB, HES7
  Congenital synostosis between two or more adjacent vertebrae (partial or complete fusion of adjacent vertabral bodies). (Human Phenotype Ontology, HP_0003305)
bulging of the costochondral junction: CYP27B1, CYP2R1, SLC34A3, VDR
  Abnormal outward curving (protuberance) of the junction of ribs and costal cartilage. (Human Phenotype Ontology, HP_0000893)
fibrosarcoma: APC, MTAP
psychotic episodes: ATP13A2, HMBS, PARK7, SLC7A7
delayed oxidation of acetaldehyde: ALDH1A1, ALDH2
  In the liver, alcohol dehydrogenase converts ethanol into acetaldehyde, which is then converted into acetic acid by acetaldehyde dehydrogenase. (Human Phenotype Ontology, HP_0003533)
lactose intolerance: LCT, MCM6
  OMIM mapping confirmed by DO. [SN]. (Human Disease Ontology, DOID_10604)
torsion dystonia: TAF1, THAP1, TOR1A, TUBB4A
laterally curved eyebrow: BCOR
osteochondrosis dissecans: SMAD3
squared iliac bones: INPPL1, PTH1R
  A shift from the normally round (convex) appearance of the iliac wing towards a square-like appearance. (Human Phenotype Ontology, HP_0003177)

Collection: HPO Gene-Disease Associations
